abducens nucleus development
Canis lupus familiaris, Gene Ontology annotations

The process whose specific outcome is the progression of the abducens nucleus over time, from its formation to the mature structure.

Identifier: GO:0021742
Parent terms: is a neural nucleus development; part of pons development
Aspect: biological process
Evidence codes: IEA electronic annotation

Genes annotated directly (1):
- ATF2 (activating transcription factor 2): involved in, IEA
